Organism: Macaca mulatta
Source: Gene Ontology annotations
Aspect: molecular function
Evidence codes: IBA biological aspect of ancestor; IEA electronic annotation

Genes annotated directly (3):
- AMDHD1 (amidohydrolase domain containing 1): enables, IEA
- CAD (carbamoyl-phosphate synthetase 2, aspartate transcarbamylase, and dihydroorotase): enables, IEA
- CD101 (CD101 molecule): enables, IEA

Genes annotated directly: enables, IBA (5):
CRMP1, DPYSL2, DPYSL3, DPYSL4, DPYSL5

Further genes annotated to more specific terms (7):
- DCLRE1A (DNA cross-link repair 1A)
- DCLRE1B (DNA cross-link repair 1B)
- DPEP1 (dipeptidase 1)
- DPYS (dihydropyrimidinase)
- MBLAC2 (metallo-beta-lactamase domain containing 2)
- OPLAH (5-oxoprolinase, ATP-hydrolysing)
- URAH (urate (hydroxyiso-) hydrolase)

GO term: hydrolase activity, acting on carbon-nitrogen (but not peptide) bonds, in cyclic amides
Catalysis of the hydrolysis of any non-peptide carbon-nitrogen bond in a cyclic amide.
Identifier: GO:0016812
Parent terms: is a hydrolase activity, acting on carbon-nitrogen (but not peptide) bonds
Child terms with annotated genes: dihydroorotase activity (1); dihydropyrimidinase activity (1); beta-lactamase activity (4); 5-oxoprolinase (ATP-hydrolyzing) activity (1); hydroxyisourate hydrolase activity (1); imidazolonepropionase activity (1)
